LOC103909472
Danio rerio, FishEnrichr library GO Biological Process 2018

Set type: genes annotated to a Gene Ontology biological process

Genes (45):
adar, adarb2, alkbh5, asrgl1, gars1, gspt1, isca2, LOC100538123, LOC101882892, LOC103911624, LOC108179151, LOC559538, mrpl24, mrpl41, mrpl44, mrpl51, mrpl52, mrps11, mrps7, mrrf, nipbla, nipblb, nr1i2, nr5a1a, nup107,
rad21a, rpl24, rpl7a, rps14, rps4x, rps5, si:dkey-103j14, si:dkey-17o15, si:dkey-37o8, swt1, tasp1, tbx5a, tfe3a, thoc1, thoc2, thoc3, thoc5, thoc7, zbtb25, zgc:171310
